regulation of follicle-stimulating hormone secretion (GO:0046880)
Homo sapiens, miEAA, GO Annotations indirect mature

microRNAs (51):
hsa-miR-10b-5p hsa-miR-148b-3p hsa-miR-214-5p hsa-miR-218-5p hsa-miR-223-5p hsa-miR-3065-5p hsa-miR-31-3p hsa-miR-3121-3p hsa-miR-3973 hsa-miR-4728-3p hsa-miR-4789-5p hsa-miR-495-3p hsa-miR-548a-5p hsa-miR-548aa hsa-miR-548ab hsa-miR-548ac hsa-miR-548ad-5p hsa-miR-548ae-5p hsa-miR-548ak hsa-miR-548am-5p hsa-miR-548ap-3p hsa-miR-548ap-5p hsa-miR-548aq-5p hsa-miR-548ar-5p hsa-miR-548as-5p
hsa-miR-548au-5p hsa-miR-548ay-5p hsa-miR-548b-5p hsa-miR-548bb-3p hsa-miR-548bb-5p hsa-miR-548c-5p hsa-miR-548d-3p hsa-miR-548d-5p hsa-miR-548h-3p hsa-miR-548h-5p hsa-miR-548i hsa-miR-548j-5p hsa-miR-548o-5p hsa-miR-548t-3p hsa-miR-548w hsa-miR-548y hsa-miR-548z hsa-miR-559 hsa-miR-5688 hsa-miR-574-5p hsa-miR-6514-3p hsa-miR-675-3p hsa-miR-6768-5p hsa-miR-6811-3p hsa-miR-6867-5p
hsa-miR-8075
